Organism: Homo sapiens
Source: Harmonizome dataset DisGeNET Gene-Disease Associations
Set type: disease
Association: gene-disease associations curated from genetic association studies
Measurement: genetic association by data aggregation from genome-wide association and other genetic association studies

Genes (37):
DCDC2, TRIM71, FZD3, PRCP, CLDN10, CCND2, WDR81, ADCYAP1, PGPEP1, SNX27, BMP1, IFT122, AP1S2, FOLR1, CCDC88C, GMNC, KLF6, POMK, HYDIN, PSMG1, SLC12A7, MPDZ, CRPPA, NME7, SIN3A,
FEN1, HTT, EML1, KDM6A, RFX4, L1CAM, AQP1, ADCYAP1R1, SLC12A6, DUSP2, ISLR2, FOXC1

Set: Congenital Hydrocephalus
Link: https://www.disgenet.org/browser/0/1/0/C0020256
